Organism: Homo sapiens
Source: miEAA, miRTarBase mature

microRNAs (15):
hsa-miR-3122, hsa-miR-4298, hsa-miR-887-5p, hsa-miR-383-3p, hsa-miR-3714, hsa-miR-450a-1-3p, hsa-miR-6513-5p, hsa-miR-4445-3p, hsa-miR-548al, hsa-miR-92b-5p, hsa-miR-4708-3p, hsa-miR-3913-5p, hsa-miR-1302, hsa-miR-6809-5p, hsa-miR-7977

microRNA set: FAM186A
